nuclear inclusion body
Homo sapiens, Harmonizome dataset COMPARTMENTS Curated Protein Localization Evidence Scores

An intranuclear focus at which aggregated proteins have been sequestered. (Gene Ontology, GO_0042405)

Set type: cellular component
Association: protein-cellular component associations by integrating evidence from manual literature curation
Measurement: association by literature curation

Genes (9):
NBN, NUP153, NUP98, TPR, ATXN1, NTRK1, RANBP2, STUB1, NXF1
